Disease: hyperlipoproteinemia type V
Species: Homo sapiens
Database: Rat Genome Database disease ontology annotations
Description: A severe type of hyperlipidemia, sometimes familial, that is characterized by the elevation of both plasma CHYLOMICRONS and TRIGLYCERIDES contained in VERY-LOW-DENSITY LIPOPROTEINS. Type V hyperlipoproteinemia is often associated with DIABETES MELLITUS and is not caused by reduced LIPOPROTEIN LIPASE activity as in HYPERLIPOPROTEINEMIA TYPE I .
Identifier: DOID:1171
Synonyms: familial hyperlipoproteinemia type 5; familial hyperlipoproteinemia type V; Fredrickson type V lipaemia; hyperchylomicronemia late onset; Hyperchylomicronemia With Hyperprebetalipoproteinemia, Familial; Hyperlipemia, Combined Fat And Carbohydrate Induced
Parent terms: is a familial hyperlipidemia; is a Hypertriglyceridemia; is a Hyperlipoproteinemias
Evidence codes: EXP inferred from experiment; IAGP association of genotype and phenotype

Genes annotated directly (1):
- APOA5 (apolipoprotein A5): EXP from CTD; IAGP from ClinVar; IAGP from OMIM; 3 more
